GO term: N-terminal peptidyl-glutamic acid acetylation
Species: Homo sapiens
Database: Gene Ontology annotations
Description: The acetylation of the N-terminal glutamic acid of proteins to form the derivate acetyl-glutamic acid.
Identifier: GO:0018002
Parent terms: is a N-terminal protein amino acid acetylation; is a peptidyl-glutamic acid modification
Aspect: biological process
Evidence codes: IDA direct assay

Genes annotated directly (2):
- NAA20 (N-alpha-acetyltransferase 20, NatB catalytic subunit): involved in, IDA PMID:34230638
- NAA80 (N-alpha-acetyltransferase 80, NatH catalytic subunit): involved in, IDA PMID:29581253; IDA PMID:29581307; IDA PMID:30028079
